negative regulation of steroid metabolic process
Homo sapiens, Harmonizome dataset GO Biological Process Annotations 2023

Any process that stops, prevents, or reduces the frequency, rate or extent of the chemical reactions and pathways involving steroids. (Gene Ontology, GO_0045939)

Link: http://amigo.geneontology.org/amigo/term/GO_0045939
Set type: biological process
Association: gene-biological process associations from curated gene annotations
Measurement: association by literature curation

Genes (7):
ABCA2 BMP2 BMP5 NR0B1 UGT1A10 UGT1A8 WNT4
